# Childhood Teratoma

Organism: Homo sapiens
Source: Harmonizome dataset DisGeNET Gene-Disease Associations
Set type: disease
Association: gene-disease associations curated from genetic association studies
Measurement: genetic association by data aggregation from genome-wide association and other genetic association studies

Genes (86):
- AFP (alpha fetoprotein)
- ALPG (alkaline phosphatase, germ cell)
- ALPP (alkaline phosphatase, placental)
- AR (androgen receptor)
- ASXL3 (ASXL transcriptional regulator 3)
- ATM (ATM serine/threonine kinase)
- ATN1 (atrophin 1)
- BMP2 (bone morphogenetic protein 2)
- CALD1 (caldesmon 1)
- CBX5 (chromobox 5)
- CDH1 (cadherin 1)
- CDK1 (cyclin dependent kinase 1)
- CDKN2B (cyclin dependent kinase inhibitor 2B)
- CDX2 (caudal type homeobox 2)
- CHAC2 (ChaC glutathione specific gamma-glutamylcyclotransferase 2)
- CHD7 (chromodomain helicase DNA binding protein 7)
- CHEK2 (checkpoint kinase 2)
- CREG1 (cellular repressor of E1A stimulated genes 1)
- CSE1L (chromosome segregation 1 like)
- CTNNB1 (catenin beta 1)
- DCDC2 (doublecortin domain containing 2)
- DHCR24 (24-dehydrocholesterol reductase)
- DMRT1 (doublesex and mab-3 related transcription factor 1)
- DND1 (DND microRNA-mediated repression inhibitor 1)
- DNMT3L (DNA methyltransferase 3 like)
- ELF4 (E74 like ETS transcription factor 4)
- ERCC1 (ERCC excision repair 1, endonuclease non-catalytic subunit)
- FGF2 (fibroblast growth factor 2)
- FMOD (fibromodulin)
- FSD1 (fibronectin type III and SPRY domain containing 1)
- FSD1L (fibronectin type III and SPRY domain containing 1 like)
- GABPA (GA binding protein transcription factor subunit alpha)
- GADD45G (growth arrest and DNA damage inducible gamma)
- GATA2 (GATA binding protein 2)
- GDNF (glial cell derived neurotrophic factor)
- GFI1B (growth factor independent 1B transcriptional repressor)
- GFRA1 (GDNF family receptor alpha 1)
- GMNN (geminin DNA replication inhibitor)
- GPC4 (glypican 4)
- GRN (granulin precursor)
- GSTP1 (glutathione S-transferase pi 1)
- HDAC1 (histone deacetylase 1)
- HMGA1 (high mobility group AT-hook 1)
- HMGA2 (high mobility group AT-hook 2)
- ITFG1 (integrin alpha FG-GAP repeat containing 1)
- KAT5 (lysine acetyltransferase 5)
- KLF4 (KLF transcription factor 4)
- KRAS (KRas proto-oncogene, GTPase)
- LIN28A (lin-28 RNA binding posttranscriptional regulator A)
- LNPEP (leucyl and cystinyl aminopeptidase)
- LSM2 (LSM2 homolog, U6 small nuclear RNA and mRNA degradation associated)
- MBD2 (methyl-CpG binding domain protein 2)
- MCL1 (MCL1 apoptosis regulator, BCL2 family member)
- MEFV (MEFV innate immunity regulator, pyrin)
- MESD (mesoderm development LRP chaperone)
- METTL8 (methyltransferase 8, tRNA N3-cytidine)
- MMP9 (matrix metallopeptidase 9)
- MNX1 (motor neuron and pancreas homeobox 1)
- MYC (MYC proto-oncogene, bHLH transcription factor)
- NANOG (Nanog homeobox)
- NANOS3 (nanos C2HC-type zinc finger 3)
- NFE2L2 (NFE2 like bZIP transcription factor 2)
- NHS (NHS actin remodeling regulator)
- NOG (noggin)
- NR0B1 (nuclear receptor subfamily 0 group B member 1)
- NR5A1 (nuclear receptor subfamily 5 group A member 1)
- PLAA (phospholipase A2 activating protein)
- POU5F1 (POU class 5 homeobox 1)
- PPP2R2A (protein phosphatase 2 regulatory subunit Balpha)
- PRPF4 (pre-mRNA splicing tri-snRNP complex factor PRPF4)
- PSMD10 (proteasome 26S subunit, non-ATPase 10)
- PTEN (phosphatase and tensin homolog)
- RB1 (RB transcriptional corepressor 1)
- REXO1 (RNA exonuclease 1 homolog)
- RPE65 (retinoid isomerohydrolase RPE65)
- SNAI1 (snail family transcriptional repressor 1)
- SOX2 (SRY-box transcription factor 2)
- SRY (sex determining region Y)
- TCF12 (transcription factor 12)
- TFAP2C (transcription factor AP-2 gamma)
- TIMP1 (TIMP metallopeptidase inhibitor 1)
- TIPRL (TOR signaling pathway regulator)
- TP53 (tumor protein p53)
- UTF1 (undifferentiated embryonic cell transcription factor 1)
- ZEB1 (zinc finger E-box binding homeobox 1)
- ZFP42 (ZFP42 zinc finger protein)

Link: https://www.disgenet.org/browser/0/1/0/C2347762
